Organism: Mus musculus
Source: RegNetwork

Targets (253):
Cog8, Crtam, St7, Grm3, Tns3, Wipf2, S100a10, Pold4, Prrg3, Bltp3b, Oaz2, Psmf1, En2, Tmem19, Bmf, Csf1, Syn1, Mrgpre, Nnat, Srpra, Lcn4, Mecp2, Rps6ka6, Cyp46a1, Krt17,
Plaat5, Idnk, Sh2d3c, Cep192, Dnajc5b, Htra2, Wbp4, Epgn, Slc2a8, Ovgp1, Mag, AI837181, Bcam, Senp3, Lbh, Med6, Sytl4, Yes1, Atg101, Ldb3, Ttc3, Selenbp2, Stard10, Sbno1, Cfdp1,
Kcne2, Lgals4, Sp110, Clybl, Cab39, Nebl, Trub1, Sdc1, Dnmt3a, Isoc1, Ssrp1, Rce1, Txnl1, Prss35, Elmo2, Hif1an, Vrk3, Gpsm3, Rbm42, Csnk1g1, Aplp1, 6820408C15Rik, Cntn4, Amigo1, Prcc,
Pde3b, Endov, Ubxn10, Snrpb, Ldhb, Iffo2, Mboat1, Ndel1, Set, Tnrc6b, Ppt2, Smarcc2, Nudt7, Cnep1r1, Cntnap1, Amph, Dock4, Upk1a, Trit1, Chl1, Ttn, Cep128, Slc38a1, Tmem260, Accs,
Bivm, Ttc23, Il15ra, Ckap5, Pdzk1ip1, Luzp1, AU040320, Srrm2, Pcbp2, Pafah1b2, Foxj3, Wfdc3, Tmem50a, Slc7a10, Faah, Cry1, 4933409K07Rik, Cdk12, Tmem164, Nsd3, Rho, Arnt, E2f6, Slc44a5, Tmco5b,
Taf6, Hoxb3, Rasgrp3, Lrrc38, Zfp512, Cyria, Clip1, Aak1, Rcvrn, Pak3, Setdb1, Tmem178b, Ccnd3, Rreb1, Zfp263, Mras, Plppr5, Pigh, Cbx5, Matcap1, I830077J02Rik, Ppp1r9a, Cds2, Etf1, Ppp4r1,
Gpat3, Ndrg2, Adat2, Itga7, Dennd4b, Ezh1, Pcnx1, Tln2, Scn8a, Srsf1, Snx13, Bambi, Kdm5c, Rfxank, Ank1, Fcrl2, Sp1, Nudc, Fxr1, Macf1, Nob1, B4galt3, Sema5b, Vps11, Usp18,
Dcc, Tmem167b, Trnp1, Zkscan8, Hspa4l, Slc50a1, Tbc1d13, Tacc2, Fam110b, B3galt5, Otub1, Insc, Bloc1s6, Cntfr, Snx15, Rbak, Aqp5, Mtmr3, Rab8b, Krt79, Prkcq, Grb7, Popdc1, Gpm6a, Crx,
Derl2, Thumpd3, Cul2, Bod1l, Mxra8, Lrrc3b, Pcsk6, Csf3, Gm13749, Ly6e, Klc4, Pigv, Lim2, Adgrl3, Spsb3, Krt27, Specc1, Tcl1b2, Zc3hc1, Arih1, Tmem127, Arrb1, Gip, Gria4, Arap3,
Eif6, Bptf, Selenow, Scart1, Serpinf2, Armcx6, Krt4, Lef1, Slc6a4, Pdzd4, Efnb3, Snx17, Iqsec2, Etaa1, Gstp1, Erg28, Rela, Sox30, Mir99ahg, Prr13, Cyth2, Lypd5, Vps13c, Gsk3b, Gm1322,
Smad5, Mal, Nfam1

Regulator: mmu-miR-28a-5p
